OVMIU
Homo sapiens, Harmonizome dataset Sanger Dependency Map Cancer Cell Line Proteomics

cell line derived from -666 (Catalogue of Somatic Mutations In Cancer)

Link: https://cellmodelpassports.sanger.ac.uk/passports/SIDM00465
Set type: cell line
Association: gene-cell line associations by differential expression of genes across cell lines
Measurement: protein expression by mass spectrometry

Higher abundance (100):
ABCC4 ABHD16A ADAM10 ADAM15 ANXA4 ATP11A BOP1 CCDC167 CCDC47 CDC50A CEP57 CLDN7 COL14A1 COL18A1 COX7A2 COX8A CRBN CXCL11 CYB5A DNAJC11 DPP4 ECE1 EMC10 ERP29 FAR1
FDXR FLVCR1 GHDC HMOX1 IFT122 ITGA2 ITGB8 KIF20B LAMC1 LAMP1 LAMTOR1 LAMTOR2 LAMTOR3 LANCL2 LLPH LNPEP LOC105378261 LYPLA1 MCU MFGE8 MPZL1 MRPS18B MYO18A NCLN NCSTN
NDUFS5 NID1 NOL6 NUF2 NVL PALS1 PAPOLA PARD6B PDCD11 PGM1 PHPT1 PLPP6 PRODH PTPRJ RAB29 RAB2A RAB5C RAB7A RAB9A RBM34 RHOT2 RNASET2 RRP1 RRS1 SCAMP2
SERINC5 SLC12A9 SLC2A1 SLC30A1 SLC3A2 SLC4A2 SLC7A5 SPECC1 SPP1 STARD3NL STIM1 SVIL SYNGR2 TFRC TM7SF3 TMEM192 TOMM22 TOMM5 TRBV7-6 TTC4 TTYH3 UXS1 VLDLR WDR18 YME1L1

Lower abundance (98):
- PKN2 (protein kinase N2)
- KHK (ketohexokinase)
- CDK18 (cyclin dependent kinase 18)
- CSTF2T (cleavage stimulation factor subunit 2 tau variant)
- ALKBH5 (alkB homolog 5, RNA demethylase)
- GNE (glucosamine (UDP-N-acetyl)-2-epimerase/N-acetylmannosamine kinase)
- ABCB6 (ATP binding cassette subfamily B member 6 (LAN blood group))
- PI4KB (phosphatidylinositol 4-kinase beta)
- PTMA (prothymosin alpha)
- URI1 (URI1 prefoldin like chaperone)
- CPNE1 (copine 1)
- UBE2D3 (ubiquitin conjugating enzyme E2 D3)
- PHF3 (PHD finger protein 3)
- CCDC93 (CCC complex scaffolding subunit CCDC93)
- RBFOX2 (RNA binding fox-1 homolog 2)
- CDH3 (cadherin 3)
- ERCC6L (ERCC excision repair 6 like DNA helicase)
- DNLZ (DNL-type zinc finger)
- ISLR2 (immunoglobulin superfamily containing leucine rich repeat 2)
- NOSIP (nitric oxide synthase interacting protein)
- CMTR1 (cap methyltransferase 1)
- LOC101060177
- PARVA (parvin alpha)
- FILIP1 (filamin A interacting protein 1)
- UQCR11 (ubiquinol-cytochrome c reductase, complex III subunit XI)
- GEMIN2 (gem nuclear organelle associated protein 2)
- IQSEC1 (IQ motif and Sec7 domain ArfGEF 1)
- IFT27 (intraflagellar transport 27)
- CPPED1 (calcineurin like phosphoesterase domain containing 1)
- RCOR1 (REST corepressor 1)
- TPPP (tubulin polymerization promoting protein)
- NNT (nicotinamide nucleotide transhydrogenase)
- MEPCE (methylphosphate capping enzyme)
- EIF4G3 (eukaryotic translation initiation factor 4 gamma 3)
- RNF5 (ring finger protein 5)
- COPS7B (COP9 signalosome subunit 7B)
- PPP2R5D (protein phosphatase 2 regulatory subunit B'delta)
- KCNH1 (potassium voltage-gated channel subfamily H member 1)
- SLC5A3 (solute carrier family 5 member 3)
- TAF15 (TATA-box binding protein associated factor 15)
- WDR70 (WD repeat domain 70)
- ZCCHC3 (zinc finger CCHC-type containing 3)
- HINT2 (histidine triad nucleotide binding protein 2)
- CWC27 (CWC27 spliceosome associated cyclophilin)
- XPO4 (exportin 4)
- TRAPPC5 (trafficking protein particle complex subunit 5)
- FKBP1A (FKBP prolyl isomerase 1A)
- KLC4 (kinesin light chain 4)
- TUBGCP6 (tubulin gamma complex component 6)
- GNL3L (G protein nucleolar 3 like)
- CBR3 (carbonyl reductase 3)
- RPRD1B (regulation of nuclear pre-mRNA domain containing 1B)
- RNASEH2A (ribonuclease H2 subunit A)
- UBE2Z (ubiquitin conjugating enzyme E2 Z)
- BCKDHB (branched chain keto acid dehydrogenase E1 subunit beta)
- RELA (RELA proto-oncogene, NF-kB subunit)
- CISD1 (CDGSH iron sulfur domain 1)
- HSPA6 (heat shock protein family A (Hsp70) member 6)
- PPP4R2 (protein phosphatase 4 regulatory subunit 2)
- OPLAH (5-oxoprolinase, ATP-hydrolysing)
- AXL (AXL receptor tyrosine kinase)
- SMARCE1 (SWI/SNF related BAF chromatin remodeling complex subunit E1)
- PMF1 (polyamine modulated factor 1)
- RYR1 (ryanodine receptor 1)
- TYK2 (tyrosine kinase 2)
- NSMCE4A (NSE4A component of SMC5/6 complex)
- CWF19L1 (CWF19 like cell cycle control factor 1)
- ASB9 (ankyrin repeat and SOCS box containing 9)
- GOLPH3L (golgi phosphoprotein 3 like)
- ZWILCH (zwilch kinetochore protein)
- BABAM1 (BRISC and BRCA1 A complex member 1)
- DNAJB2 (DnaJ heat shock protein family (Hsp40) member B2)
- FCGBP (Fc gamma binding protein)
- ARID1A (AT-rich interaction domain 1A)
- APOL4 (apolipoprotein L4)
- TSTD1 (thiosulfate sulfurtransferase like domain containing 1)
- C8orf33 (chromosome 8 open reading frame 33)
- IMPA1 (inositol monophosphatase 1)
- TAF3 (TATA-box binding protein associated factor 3)
- HMGN2 (high mobility group nucleosomal binding domain 2)
- TRIM24 (tripartite motif containing 24)
- CTCF (CCCTC-binding factor)
- HMGN4 (high mobility group nucleosomal binding domain 4)
- NUDT1 (nudix hydrolase 1)
- RNA5SP229 (RNA, 5S ribosomal pseudogene 229)
- USP16 (ubiquitin specific peptidase 16)
- MYL6B (myosin light chain 6B)
- GPATCH1 (G-patch domain containing 1)
- YY1 (YY1 transcription factor)
- SF1 (splicing factor 1)
- NCOA5 (nuclear receptor coactivator 5)
- TAB1 (TGF-beta activated kinase 1 (MAP3K7) binding protein 1)
- ANKRD22 (ankyrin repeat domain 22)
- EML4 (EMAP like 4)
- GGA1 (golgi associated, gamma adaptin ear containing, ARF binding protein 1)
- PIN1 (peptidylprolyl cis/trans isomerase, NIMA-interacting 1)
- CIT (citron rho-interacting serine/threonine kinase)
- YWHAB (tyrosine 3-monooxygenase/tryptophan 5-monooxygenase activation protein beta)
